PMC10257422-MOL2-17-981.pdf-4-TP53 TP53
Homo sapiens, Enrichr library Rummagene transcription factors

Study: PMC10257422
Set type: gene sets mined from supplementary tables of open-access papers
Resource: https://rummagene.com/

Genes (10):
- CDKN2A (cyclin dependent kinase inhibitor 2A)
- CTBP2 (C-terminal binding protein 2)
- FBXW7 (F-box and WD repeat domain containing 7)
- HES1 (hes family bHLH transcription factor 1)
- NOTCH2 (notch receptor 2)
- PSEN1 (presenilin 1)
- RBPJL (recombination signal binding protein for immunoglobulin kappa J region like)
- RBX1 (ring-box 1)
- SMAD2 (SMAD family member 2)
- TGFBR1 (transforming growth factor beta receptor 1)
